spinal nerve root
Mus musculus, Alliance of Genome Resources curated wild-type expression

Identifier: EMAPA:38243
Parent terms: part of segmental spinal nerve
Child terms with annotated genes: spinal nerve dorsal root (10); spinal nerve ventral root (10)
Aspect: anatomical structure

Genes expressed here (7):
- Lama2 (laminin, alpha 2): (TS28, immunohistochemistry) PMID:12843252
- Ngfr (nerve growth factor receptor (TNFR superfamily, member 16)): (TS23, immunohistochemistry) PMID:12843252
- Itga6 (integrin alpha 6): (TS23, immunohistochemistry) PMID:12843252; (TS20, RNA in situ) PMID:12843252
- Itgb1 (integrin beta 1 (fibronectin receptor beta)): (TS23, immunohistochemistry) PMID:12843252; (TS20, RNA in situ) PMID:12843252
- Lama4 (laminin, alpha 4): (TS28, immunohistochemistry) PMID:12843252
- Dag1 (dystroglycan 1): (TS26, RNA in situ) PMID:12843252
- Itgb4 (integrin beta 4): (TS26, RNA in situ) PMID:12843252

Further genes annotated to more specific terms (11):
- Sema3b (sema domain, immunoglobulin domain (Ig), short basic domain, secreted, (semaphorin) 3B)
- Sncg (synuclein, gamma)
- Mbp (myelin basic protein)
- Nefh (neurofilament, heavy polypeptide)
- Adgrl2 (adhesion G protein-coupled receptor L2)
- Egr2 (early growth response 2)
- Sema6a (sema domain, transmembrane domain (TM), and cytoplasmic domain, (semaphorin) 6A)
- Megf9 (multiple EGF-like-domains 9)
- Synm (synemin, intermediate filament protein)
- Col28a1 (collagen, type XXVIII, alpha 1)
- Cdh6 (cadherin 6)
